Organism: Canis lupus familiaris
Source: Gene Ontology annotations
Aspect: biological process
Evidence codes: IEA electronic annotation

Genes annotated directly (1):
- TWIST1 (twist family bHLH transcription factor 1): involved in, IEA

GO term: positive regulation of endocardial cushion to mesenchymal transition involved in heart valve formation
Any process that activates or increases the frequency, rate or extent of endocardial cushion to mesenchymal transition involved in heart valve formation.
Identifier: GO:2000802
Synonyms: positive regulation of endocardial cushion to mesenchymal transition involved in valve formation
Parent terms: is a positive regulation of endocardial cushion to mesenchymal transition; is a regulation of endocardial cushion to mesenchymal transition involved in heart valve formation
Regulates: positively regulates endocardial cushion to mesenchymal transition involved in heart valve formation
